Organism: Danio rerio
Source: Alliance of Genome Resources disease annotations
Evidence codes: IEA electronic annotation

Associated genes (1):
- mak (male germ cell-associated kinase): implicated via orthology, IEA based on MAK (Hsa)

Disease: retinitis pigmentosa 62
A retinitis pigmentosa that has material basis in mutation in the MAK gene on chromosome 6p24.2.
Identifier: DOID:0110380
Synonyms: MAK-RELATED CONDITION; MAK-RELATED DISORDERS; MAK-RELATED RETINOPATHY; RP62
Parent terms: is a autosomal recessive disease; is a retinitis pigmentosa
